Structure: pharyngeal arch 2 skeleton
Species: Danio rerio
Database: Alliance of Genome Resources curated wild-type expression
Identifier: ZFA:0001276
Synonyms: hyoid bars
Parent terms: is a anatomical entity; is a anatomical cluster; part of splanchnocranium; part of pharyngeal arch 2
Child terms with annotated genes: dorsal hyoid arch (60); ventral hyoid arch (81)
Aspect: zebrafish anatomy

Genes expressed here (41):
- acana (aggrecan a): (Hatching:Long-pec, RNA in situ) PMID:26555055; (Larval:Protruding-mouth, RNA in situ) PMID:26555055
- barx1 (BARX homeobox 1): (Hatching:Long-pec, RNA in situ) PMID:17239364
- bmper (BMP binding endothelial regulator): (Larval:Day 4, RNA in situ) PMID:16439480
- chsy1 (chondroitin sulfate synthase 1): (Hatching:Long-pec, RNA in situ) PMID:21129728
- col10a1a (collagen, type X, alpha 1a): (Larval:Day 6, RNA in situ) PMID:16292774
- col2a1a (collagen, type II, alpha 1a): (Larval:Protruding-mouth, RNA in situ) PMID:26555055; (Hatching:Long-pec, RNA in situ) PMID:26555055
- csnk1a1 (casein kinase 1, alpha 1): (Hatching:Long-pec, RNA in situ) PMID:18064361
- dlx2a (distal-less homeobox 2a): (Hatching:Long-pec, RNA in situ) PMID:16894598; (Pharyngula:Prim-25, RNA in situ) PMID:20431122; 16 more
- dlx3b (distal-less homeobox 3b): (Pharyngula:Prim-15, RNA in situ) PMID:17239364; (Pharyngula:Prim-25, RNA in situ) PMID:20431122; 1 more
- dlx5a (distal-less homeobox 5a): (Pharyngula:Prim-25, RNA in situ) PMID:20431122; (Pharyngula:Prim-25, RNA in situ) PMID:17239364; 1 more
- dlx6a (distal-less homeobox 6a): (Pharyngula:Prim-15, RNA in situ) PMID:17239364; (Pharyngula:Prim-25, RNA in situ) PMID:17239364; 1 more
- edn1 (endothelin 1): (Pharyngula:Prim-25, RNA in situ) PMID:20431122
- ednraa (endothelin receptor type Aa): (Pharyngula:Prim-25, RNA in situ) PMID:20431122
- epha4b (eph receptor A4b): (Pharyngula:Prim-25, RNA in situ) PMID:20431122
- etv5b (ETS variant transcription factor 5b): (Segmentation:14-19 somites, RNA in situ) PMID:14651935; (Pharyngula:Prim-5, RNA in situ) PMID:14651935
- fgf8a (fibroblast growth factor 8a): (Hatching:Long-pec, RNA in situ) PMID:19782672
- fli1 (Fli-1 proto-oncogene, ETS transcription factor): (Pharyngula:Prim-5, RNA in situ) PMID:15944192
- gcm2 (GCM transcription factor 2): (Pharyngula:Prim-5, RNA in situ) PMID:15327784
- gsc (goosecoid): (Hatching:Long-pec, RNA in situ) PMID:17239364; (Pharyngula:Prim-25, RNA in situ) PMID:15944192
- hand2 (heart and neural crest derivatives expressed 2): (Hatching:Long-pec, RNA in situ) PMID:17239364; (Pharyngula:Prim-25, RNA in situ) PMID:16344459; 2 more
- hey1 (hes related family bHLH transcription factor with YRPW motif 1): (Pharyngula:Prim-25, RNA in situ) PMID:20431122; (Pharyngula:Prim-15, RNA in situ) PMID:20431122; 1 more
- hoxa2b (homeobox A2b): (Pharyngula:Prim-15, RNA in situ) PMID:16774997; (Pharyngula:Prim-5, RNA in situ) PMID:15944192
- hoxb2a (homeobox B2a): (Pharyngula:Prim-25, RNA in situ) PMID:16774997; (Pharyngula:Prim-15, RNA in situ) PMID:16774997
- ihha (Indian hedgehog signaling molecule a): (Larval:Day 6, RNA in situ) PMID:16292774
- jag1b (jagged canonical Notch ligand 1b): (Pharyngula:Prim-15, RNA in situ) PMID:20431122; (Pharyngula:Prim-25, RNA in situ) PMID:20431122; 1 more
- msx1a (muscle segment homeobox 1a): (Pharyngula:Prim-25, RNA in situ) PMID:20431122
- mych (myelocytomatosis oncogene homolog): (Pharyngula:Prim-5, RNA in situ) PMID:18446220; (Pharyngula:Prim-15, RNA in situ) PMID:18446220
- nkx2-3 (NK2 homeobox 3): (Pharyngula:Prim-5, RNA in situ) PMID:15944192
- nkx3-2 (NK3 homeobox 2): (Hatching:Long-pec, RNA in situ) PMID:17239364; (Pharyngula:Prim-25, RNA in situ) PMID:20431122
- notch2 (notch receptor 2): (Pharyngula:Prim-15, RNA in situ) PMID:20431122; (Pharyngula:Prim-5, RNA in situ) PMID:20431122; 1 more
- pax9 (paired box 9): (Hatching:Long-pec, RNA in situ) PMID:16396911
- plcb3 (phospholipase C, beta 3 (phosphatidylinositol-specific)): (Pharyngula:Prim-5, RNA in situ) PMID:17239364
- plod1a (procollagen-lysine, 2-oxoglutarate 5-dioxygenase 1a): (Hatching:Long-pec, RNA in situ) PMID:17056240
- plod2 (procollagen-lysine, 2-oxoglutarate 5-dioxygenase 2): (Hatching:Long-pec, RNA in situ) PMID:17056240
- ptch1 (patched 1): (Larval:Day 6, RNA in situ) PMID:16292774
- runx2a (RUNX family transcription factor 2a): (Hatching:Long-pec, RNA in situ) PMID:17013873
- runx2b (RUNX family transcription factor 2b): (Hatching:Long-pec, RNA in situ) PMID:17239364
- snai1a (snail family zinc finger 1a): (Hatching:Long-pec, RNA in situ) PMID:8306877
- sox9a (SRY-box transcription factor 9a): (Larval:Protruding-mouth, RNA in situ) PMID:16096653; (Hatching:Long-pec, RNA in situ) PMID:17239364; 2 more
- tbx1 (T-box transcription factor 1): (Pharyngula:Prim-5, RNA in situ) PMID:18446220; (Pharyngula:High-pec, RNA in situ) PMID:18446220
- tfap2b (transcription factor AP-2 beta): (Pharyngula:Prim-5, RNA in situ) PMID:15944192

Further genes annotated to more specific terms (85):
polr1c, ihhb, ucmaa, dym, lgr4, cyp26b1, sox9b, col22a1, fgfr2, mb, creb3l2, col1a1a, col5a1, pkd1a, foxe1, runx1, disc1, xylt1, shox, mgp, col1a2, hapln1a, fam20b, alpl, col2a1b,
col11a2, dusp6, dlx1a, cog4, spp1, pthlhb, vcanb, matn1, arl15b, mmp9, kazald3, matn4, bmp4, adam12b, uxs1, gnav1, col11a1b, gdf5, cnmd, dlx4a, tcf7, lgr6, mapk3, nfybb, dlx2b,
brpf1, col11a1a, nos2b, etv4, mustn1b, ptch2, ptgdsb.1, sost, sp7, fgfrl1a, panx3, bmp3, mkxa, sod3b, sgms2a, pkd1l2a, mt2, sgms2b, pthlha, asip1, insb, cacna1c, dlx4b, gli3, fras1,
lmna, atoh8, enpp1, hdac4, fgfr3, ins, bglap, sparc, ankdd1b, frk
